# integrin alphaD-beta2 complex

Organism: Rattus norvegicus
Source: Gene Ontology annotations
Aspect: cellular component
Evidence codes: IEA electronic annotation; ISO sequence orthology

An integrin complex that comprises one alphaD subunit and one beta2 subunit.

Genes annotated directly (2):
- Itgb2 (integrin subunit beta 2): part of, IEA; ISO
- Itgad (integrin subunit alpha D): part of, ISO

Identifier: GO:0034690
Synonyms: alphaD-beta2 integrin complex
Parent terms: is a integrin complex
